# PMC9164575-13045 2022 1291 MOESM16 ESM.xlsx-Table S4A-Up-regulated Proteins In NMIBCs

Organism: Homo sapiens
Source: Enrichr library Rummagene signatures
Set type: gene sets mined from supplementary tables of open-access papers
Resource: https://rummagene.com/

Labelled up (630):
ABHD17C ICA1 DCAF5 ACY1 CXADR CNOT2 DCTN5 CLIC6 PSMB6 ABHD11 AKR1C4 TMPPE GGT6 SMAD3 CYB5R1 KATNA1 CYC1 METTL26 SOS1 POLR2I CSTF2T EPB42 LAD1 RBM7 BCKDHA
NDUFB5 NAXD TLE5 UGT1A9 ARRDC1 NSUN4 ECHDC2 SYTL1 TMEM63A TOP2B ARID1B DBT GRHL1 KRT80 PLA2G4F SHROOM2 OMA1 SGSM3 KRT7 EMC8 SETMAR VILL PTK2 CYP4F12 NDUFA7
TSC2 HNMT ADSS1 MEPCE HDHD2 MAP7 PTPRS EARS2 FCGBP DHRS13 PRR15 SLC30A1 CHCHD6 USP3 ECHS1 SULT1E1 MT-ND1 SULT2A1 WFS1 HSD17B8 NDUFB4 SLIRP PMPCA AGPAT5 HEXIM1
NDUFA6 STAP2 GCLC INIP RBM33 NDUFA13 TC2N FRMD8 CIAO3 STON2 TATDN1 OXA1L ARAP3 PLXNB1 UPK2 ZDHHC13 UQCRB MRPL14 ANK1 ZNF598 PPP1R3G SMUG1 MT-CYB TTC19 MRPL55
S100A6 GHITM ZPR1 SNCG HBD MTCH2 VTI1B UGT1A8 METTL17 TMC6 SLC9A1 KRT18 PGK2 UPK1B UPK3BL1 MPP7 KIAA1191 DIP2A MRPL46 ECHDC1 ENY2 DECR1 RPS29 HMGCS2 FABP6
NAT1 CD63 KDM5C UGT1A1 COBLL1 TACC2 WAC AKR1C2 ATXN3 NUDT12 GPD1L MINDY1 CPT2 MLPH EPB41L1 MRPL20 SIAE VPS36 SSH3 HSD17B2 FAM120B CRTAC1 MAP3K5 FZD6 IDH1
LSR CASZ1 PPFIBP2 MGST1 ITGB6 AKR1C1 BLOC1S2 DEPTOR TBC1D8 DHRS7B UPK1A VGLL4 SLITRK6 SPTB MBD1 LRATD1 KCMF1 GATA3 NOL8 MAOA FGGY TNK1 PHKA1 APOL1 CLTB
MRPS18C STX18 DGAT1 APOL2 PLEKHA1 DHRS3 MTX3 MBLAC2 SDCBP2 RAI1 SPINK1 FAM162A MICU1 ENSA CLCA4 STAU2 NDUFV3 NSUN6 ST3GAL1 CDC50B DNM2 STX3 GMPR2 LYPLAL1 IGFBP2
ADAM10 POGK UQCRHL PLEKHA5 RPL37 AKR1C3 TMED4 TUSC3 ZC3H14 CAPN5 SCO1 CLCN3 JAGN1 MBOAT7 FDX1 AMT TMEM192 LARP1 PARS2 SPATA20 TKFC TBX3 MECOM BLOC1S4 INAVA
CASK ZC3H18 ANK3 INTS11 TXNDC17 FHIT PBRM1 PRXL2A EPN3 CHMP2B NDUFS6 ETFDH POF1B DNAJA4 LDAH ST3GAL4 EFNB1 FCHSD1 D2HGDH AGR2 NOTCH3 ATG2B TMPRSS4 MRPL2 EFCAB14
CTSH ALOX5 SIGIRR PUDP NECTIN4 GDE1 DDR1 KXD1 HIP1R PARL PTPRF PIGK RILP SPINT1 CYP4F11 NDUFA12 SLC14A1 OCIAD2 MRPL18 NDUFB7 PLCD3 CDAN1 MISP ACSM3 TCF25
MRPS30 REEP5 PCBD1 GNG5B PBLD MRPS24 MYO6 JAK1 SHOC2 HPGD CIB1 CARD11 ZMYM3 NHSL3 PEX19 PCCA UBR1 DDB2 TBCK PCDH1 ABCD3 OXSM ZFP91 ARID2 ARHGAP12
PPP2R2A CTSE RBM47 BLTP2 MEAF6 FDFT1 GPX2 CYP4F2 OXR1 UGT1A6 HPS3 TBC1D17 ABRAXAS2 HECA ENTPD5 ABLIM1 COX4I1 ACYP2 TRIM2 POLR3A MTG1 CSTB COX6C SAMD1 PICK1
SCCPDH MMAA NR2F6 ARFGEF3 TRUB1 CHCHD3 YTHDC1 FAM3B ZMYND8 PIK3C2B KAT7 YY1 CCDC25 KDF1 RPL32 NAT2 TJP3 ABAT SHROOM1 CAMSAP3 BICDL2 IER3IP1 UGT1A7 PLEKHA6 MLST8
ALDH1L1 SKIC2 COQ7 BLOC1S5 ELOA SPHK2 GOT2 MAGT1 TMEM68 KIF1C MRTFB APTX AVL9 DLG3 LIMCH1 PYM1 E2F4 ADAM9 ANKS1A PTPN13 VSIG2 PTK6 HSDL2 DUS2 PTPRU
EIF4EBP2 ANXA10 RAPH1 PNPLA8 WARS2 CYTH2 SEMA4B GPAT4 TRIM27 ENGASE PLEKHA7 CA1 AP1M2 MACROH2A2 SPTA1 NKIRAS2 WDR37 BCKDHB SGPL1 MRPS26 PHF5A VMA12 DDX59 SACK1F KRT19
ANO6 IVL LENG9 SBF2 CYP2J2 LSM6 FRY COA3 HSD17B11 KLF5 BAZ2A ABCC3 ANKRD50 PTER KRT8 YIPF6 ERBB3 MRPL22 DGKA TRAF6 LYPLA1 WIPF2 PPIP5K2 GHDC WDR59
SCRIB RTN4IP1 FCSK MRPS31 HAPLN1 SYNGR2 ZNF385A CD46 CACUL1 MRPS15 TRAPPC6B COMMD6 ARHGAP32 RALGAPA2 CYP4B1 RPF2 CYB5A SNX33 UQCRFS1P1 MRPL41 GNG5 ARHGAP6 MTCL1 EEF1A2 IRAK4
CA12 TMEM94 PRKCD ARL6IP1 TMED3 NOP10 THG1L TRABD TAOK2 TESC REL LRATD2 NDUFB11 COQ10B RBMX MMRN2 SLC2A1 FPGT GALNT14 DCAF13 SH2D4A DCAKD SLC30A9 UQCRH PCCB
QTRT2 PIGG RXRA MRPL28 MRPL24 CRYL1 RNF113A NT5C PDCD4 HBE1 PDZD8 CPD FARP2 MRPS9 CWC15 S100A4 MARK2 THEM6 TST TIMM10 LHPP UQCRFS1 CDC42EP5 HOMER1 ASCC1
AGMAT KRT85 NHLRC3 RUNDC1 PDZD11 CRADD RNASET2 SRI NFXL1 ARB2A HBB TSPO CYP51A1 TMC4 LLGL2 FAM3D CLDN7 FAM234A TACSTD2 ACOT11 UQCC1 SYTL2 HARS2 PCMTD1 NDUFS4
RPL29 PPHLN1 GPRC5C HMGN1 RALGAPB ENTPD3 HOOK2 TNFAIP2 JMJD7 TMEM245 COQ6 PPP2CB SHPK COG3 APAF1 SLC4A1 RMND5A GSTZ1 HSPA1L DAAM1 HECTD4 ZC2HC1A CRYZL1 TM7SF2 TANC2
TJP2 MST1R FBP1 HAGH MIPEP DEGS2 PAN2 ARGLU1 ABHD17B UBR3 ARHGAP27 PLEKHH3 UMOD DGLUCY PLD2 GALK2 RING1 SEPSECS KYAT3 ATP2B1 FRMD8P1 PCBD2 VAMP3 WDR13 FRK
PADI3 TMCO4 APOC1 ACSL5 RDH13 SMYD3 STARD10 ARHGEF11 UBXN6 IRAG2 UPK3A TBC1D8B HID1 AGPAT3 MAST4 ARAF BCLAF1 HMGCS1 NBEAL1 GOLGA7 SEC61B MIOS KLHDC7A CYP4F22 BRAF
EXOC6 KLC2 HMG20A ESRP2 TOM1L1 CAPNS2 COX15 SLC35E1 PTGR1 GDA KIF13B PNKD PGGT1B DNMBP RABL3 UGT1A10 RMND1 SF3B5 ELMO3 MAN1A2 MGAT1 TSPAN15 MRPS28 SDC4 MAP2K4
MRPS12 ATP7A TRAPPC12 TRAFD1 LY6D

Study: PMC9164575
